Pathway: FOXO-mediated transcription of oxidative stress, metabolic and neuronal genes
Species: Rattus norvegicus
Database: Reactome, Enrichment Map gene sets
Identifier: R-RNO-9615017.1
Note: members projected from human orthologs

Genes (2):
Atxn3 Foxo4
